Transcription factor: HIVEP1 (HIVEP zinc finger 1)
Species: Homo sapiens
Database: ChEA3, GTEx co-expression library
Content: the 300 genes whose expression follows the factor's most closely across GTEx samples

Co-expressed genes (300):
NFKB1, NUP153, NCOA3, ZNF800, TEC, ZNF26, SCAF4, ELF1, ZNF654, CDK12, IL7, ARHGAP17, LNPEP, TNFAIP3, ATP7A, NPAT, PRRC2C, SERTAD2, MASTL, REL, MALT1, TP53, UBR5, GABPB1, WDFY1,
OTULIN, DDX21, QTRT2, ALG10B, EDEM1, RIC1, MIDEAS, KCTD20, IFI16, AQR, CD40, PMAIP1, SPTY2D1, NUP205, ZNF317, SINHCAF, RBM27, TGS1, NCK1, DDX18, WDR43, WDR36, ATAD2B, MOB1A, CTDSPL2,
CDYL, ZNF217, TNFAIP8, RAB35, TAF4B, PTBP3, ZNF805, ZNF292, IFIH1, TTF2, PLEKHF2, HNRNPF, LRRK1, PPRC1, WRN, DHX8, SEC24B, LY75, MAPK1IP1L, CDK2, TDG, SERBP1, SCAF11, CKS1B, NIPBL,
ATXN3, MYCBP2, BMAL2, UTP15, PPP1R9A, ZNF850, PPAN, AGPAT1, RNF169, MYO1E, ZNF845, SP3, DHX15, DIS3, ERAP1, DENND4C, ZNF415, ZUP1, MRE11, WAPL, ZNF670-ZNF695, HEATR1, CWC22, G3BP1, PALB2,
EHD4, ZNF264, TAF2, COA5, PRPF40A, CD80, SRFBP1, ZCCHC7, TRIM56, ZBTB24, NR3C1, GNAI3, PBRM1, SWAP70, SLC25A32, ZNF410, WNT10A, PITPNB, TMEM9, NOM1, ZNF460, BARD1, DUSP11, NCAM1, MBD2,
CDCA4, ANAPC1, SLX4IP, ZNF428, DDB2, NFKB2, IKZF2, SLC35F2, HDAC11, PI4K2B, IQGAP1, SEC24A, FRRS1, MIS18BP1, ZNF852, CD70, XRN1, RAB3GAP2, TRAPPC2L, PUM3, TAP1, SLAMF1, RIOK1, SNORA81, RNF111,
PACS2, IRF4, ANKRD33B, SLC60A2, ROGDI, FAM91A1, MYC, MCMBP, SERPINB8, RRAGC, ZFP64, YTHDF2, BRCA2, TRAF3IP2, SF3B3, MED1, ATP11C, PATL1, DYNLL2, GCSAM, SLC10A7, SMG1P3, SP100, SRSF10, TENT4A,
TIFA, B3GNT2, TNFRSF8, SMNDC1, ARF6, AEBP2, CDC23, POMGNT1, ACBD3, ABT1, TUT7, CTTNBP2NL, PUS7, SLC25A43, GET1, CREB1, SRP72, CLEC17A, PGGT1B, FBXO28, APEX2, FRMD5, KDM5A, CSNK1A1, SMG1P1,
MTDH, EBI3, NOC3L, TET3, MIR155HG, CEPT1, TMA16, BCL2L10, NIP7, NOP14, OAS2, IKZF3, ZNF699, RNF19A, DDX47, BTAF1, SMAD1, ALG10, LRBA, PDS5A, YRDC, UMPS, NAT10, ZNF543, OCLM,
ZNF878, CCNT1, BRWD3, FN3K, TNFRSF13B, NOL8, RAD18, TICAM1, ACTR3, STAT3, TMEM131L, NFKBIE, ITPR2, BLNK, HSBP1, NXT1, KAT6A, ZNF770, MR1, OAS3, AMMECR1, HLA-DQB2, SNORA63B, STAT1, UTP25,
TMPPE, ZNF791, EEA1, PPP4R3A, SCAF8, PTBP1, MACC1, NFAT5, TNFSF9, HLA-DQA1, KRR1, SMARCD3, PIK3CA, BIRC3, SLC27A1, ZBED4, ATAD5, BEX3, TBC1D13, ZNF597, CDKN1A, SLAMF7, FIS1, OGFRP1, RELB,
TOPBP1, PAX5, CD226, ETF1, POM121, P2RY10, IRF5, SART3, CASC2, SDE2, POGLUT1, NSUN2, ETV7, KDM2B, ZNF267, ZNF669, PMM2, CLECL1, ZBTB21, ELK4, SNHG33, MIR3142HG, ANGPTL6, RAP1B, NAA38
